microRNA set: Zgrf1
Species: Mus musculus
Database: miEAA, miRTarBase mature

microRNAs (16):
- mmu-miR-297a-3p
- mmu-miR-297b-3p
- mmu-miR-297c-3p
- mmu-miR-329-3p
- mmu-miR-362-3p
- mmu-miR-466f-3p
- mmu-miR-466q
- mmu-miR-467b-3p
- mmu-miR-467c-3p
- mmu-miR-467d-3p
- mmu-miR-467e-3p
- mmu-miR-467f
- mmu-miR-467g
- mmu-miR-669c-3p
- mmu-miR-669p-3p
- mmu-miR-7038-3p
